Organism: Saccharomyces cerevisiae S288C
Source: Alliance of Genome Resources disease annotations
Evidence codes: IEA electronic annotation

Associated genes (1):
- APC2 (anaphase promoting complex subunit 2): marker via orthology, IEA based on ANAPC2 (Hsa)

Disease: lung adenoma
A lung benign neoplasm that derives from glandular epithelial cells.
Identifier: DOID:5386
Synonyms: adenoma of lung; pulmonary adenoma
Parent terms: is a lung benign neoplasm; is a adenoma
